POU4F3 (POU class 4 homeobox 3)
Homo sapiens, ChEA3 tissue library, ovary

Content: genes co-expressed with the factor in samples of this tissue

Co-expressed genes (300):
CALR4P, HARS1, AC006509.4, EEF1A1P34, IFNL4, RP11-397E7.4, RP5-964H19.2, RP6-218J18.2, AMELX, KRTAP10-13P, ASS1P1, SLC25A5P5, MTND1P11, RP11-747H12.1, RP11-97N10.1, SUMO2P17, OR51H2P, FIG4, ABCA17P, RP11-296P7.4, RP5-901A4.5, CICP11, CH507-254M2.4, Z95704.3, OR51F5P,
KRT8P23, MTND4LP10, RP11-510M2.4, BTN1A1, MED28P8, RP11-1109M24.15, LGALS7, ATRIP, RP11-419M24.5, AC018442.1, RFPL3S, WFIKKN1, RP11-565H13.3, USP16, RP11-560A7.1, PTCRA, CICP20, CLRN2, RP11-807H22.5, OR51I1, EXOGP1, CTD-2258A20.3, SH2D7, GALNTL6, EEF1DP5,
RP11-549A6.1, SLC1A7, OR8H1, OR2A12, ARL2BPP1, ZNF724, P2RX6, DRG1, GARIN5B, RP11-333A23.2, CTD-2033A16.2, MYL10, OSCAR, C6orf47, SOX10, IRX1, CRYAA, MARK2P6, RP11-677O4.4, RP11-140K17.2, MTCO1P51, OR7E8P, OR10R3P, CDH22, YBX1P7,
CNGA4, THBD, RP3-497J21.1, FAM90A10, RP11-995C19.2, SMIM19, CCDC154, BRWD1P3, RP11-420H19.1, BEND3P2, RP11-355I22.8, YRDC, RAB44, RP11-546B8.1, CNGA1, ZBTB14, SLC22A8, CH507-236L23.2, CH507-338C24.2, WFDC10B, PLEKHG7, TRBV7-3, TEDDM1, RPL7AP33, SLC5A5,
KRTAP5-9, RP11-241I20.1, RP11-794P6.2, AC002984.2, KSR2, DUX4L27, RP11-798G7.4, MYO5BP3, ATG2A, BX842568.1, FAM27E3, SPHK1, FA2H, HHIPL2, WDR81, SPATA31A7, OR52I1, AC092570.4, EPHA1, LONRF2P1, ADCY10P1, ZNF775, RP1-4G17.5, CLCN3, FCN1,
PPP1R21, SAXO4, SLC49A3, KRT78, CTB-88F18.2, DUSP8P1, CTB-95D12.1, IGKV1D-17, TSNARE1, HOXA2, RP1-128M12.3, KEL, SLC35G3, RP11-84C10.1, PSTPIP1, TUBBP8, RP11-927P21.7, AC008265.2, NRL, CTD-2554C21.1, PLEKHA7, CTD-2521M24.10, OR7E29P, TNK1, SPDYE20P,
ZNF890P, FKBP4P2, ANAPC7, RP11-385D13.1, CHIC2, PHB1P21, TMCO1, PRRG2, CHCHD2P9, SRCIN1, DEK, ZFYVE19, KRT32, RP11-516A11.1, SEPTIN4, SPATA31B1P, OR2A5, HDAC6, GNB5, MTND3P2, CBX3P4, RPS11P1, OR8R1P, SRRD, AC104389.31,
AC011043.2, AC011841.1, PDE10A, RP11-343H5.4, ERICH6B, TRBV30, KRT26, AGAP13P, FAM90A5, FAM90A8, LTA, TAFA1, FAM90A18, FAM90A19, RPL7P50, FAM90A16, FAM90A9, ZNF101P1, C16orf96, DUSP8P2, FAM90A3, FAM90A14, RBM25, SEC11A, TBC1D29P,
WDR4, INTS5, FAM90A4P, ARPP21, MMP28, U51561.1, GGTLC1, LPIN3, TNPO1P2, PSMG1, TRPC4, IL11, FBXW8, RBM17, PGAM1P3, MAMLD1, RREB1, RP11-49K24.9, FXYD1, ATP2B3, RP11-343C2.11, KLC2, GJA3, FAM90A13, FBXL9P,
DNM1P46, AC090505.5, LYL1, CHCHD2P7, OR5P1P, OR6T1, HSD3BP1, GRAMD4P8, PKNOX2, CTD-2086L14.1, RNASE4, CCDC140, FKBP4P8, IFNA5, RP5-1041C10.3, HSPE1P5, RP4-583P15.14, TTLL1, RP11-475E11.2, RASA4DP, DUS1L, SDSL, BMP10, RP11-956A19.1, VASH2,
TPMT, RYR1, RP11-368J22.2, PSRC1, USP17L18, ZBED8, PANO1, WFDC12, ACYP1, RP11-463O9.1, RP11-753G20.2, NKG7, MFSD6L, PCDHA11, NHERF4, BCORL1, PGA3, CTB-1I21.2, KCNG4, PIGZ, C20orf204, BAHD1, RP11-402G3.3, G6PD, ANGEL1,
RP5-1121H13.1, TOP3BP1, LY6G6F, CDAN1, THAP12P5, RP11-1023L17.1, ZFYVE21, MTND4P4, TRMT2B, MVD, RPL21P132, TCEANC, RP4-614O4.11, STAT5B, RANGAP1, OLIG1, OGDH, MCCC2, RP11-80H18.3, MYOZ1, HES6, RP11-815J4.7, IRGM, OR51E2, SACK1E
